LMO1
Homo sapiens, miEAA, TransmiR Transcription factors precursor

microRNAs (2):
hsa-mir-10396a, hsa-mir-3648-2
